Organism: Homo sapiens
Source: miEAA, miRPathDB Reactome mature

microRNAs (2):
- hsa-miR-203a-3p
- hsa-miR-323a-3p

microRNA set: Triglyceride catabolism
